Organism: Homo sapiens
Source: Harmonizome dataset GeneRIF Biological Term Annotations
Set type: biological term
Association: gene-biological term associations from literature-supported statements describing functions of genes
Measurement: association by literature curation

Genes (7):
- ARF6 (ARF GTPase 6)
- ARL4A (ARF like GTPase 4A)
- AXL (AXL receptor tyrosine kinase)
- DOCK1 (dedicator of cytokinesis 1)
- ELMO1 (engulfment and cell motility 1)
- ELMO2 (engulfment and cell motility 2)
- MACF1 (microtubule actin crosslinking factor 1)

Gene set: elmo
